dopamine biosynthetic process from tyrosine
Mus musculus, Gene Ontology annotations

The chemical reactions and pathways resulting in the formation of dopamine (3,4-dihydroxyphenylethylamine) from L-tyrosine, via the metabolic precursor 3,4-dihydroxy-L-phenylalanine (L-dopa). Dopamine is a catecholamine neurotransmitter and a metabolic precursor of norepinephrine and epinephrine.

Identifier: GO:0006585
Synonyms: dopamine anabolism from tyrosine; dopamine formation from tyrosine; dopamine synthesis from tyrosine
Parent terms: is a dopamine biosynthetic process
Aspect: biological process
Evidence codes: IBA biological aspect of ancestor; IDA direct assay; IEA electronic annotation; IMP mutant phenotype; ISO sequence orthology; TAS traceable author statement

Genes annotated directly (1):
- Th (tyrosine hydroxylase): acts upstream of or within, TAS PMID:10212311; IMP PMID:7592982; IMP PMID:7715703; IDA PMID:9520487 | involved in, IBA; ISO; IEA
